# dendrite membrane (GO:0032590)

Organism: Rattus norvegicus
Source: miEAA, GO Annotations indirect mature

microRNAs (5):
- rno-miR-1-3p
- rno-miR-133a-3p
- rno-miR-181a-5p
- rno-miR-195-5p
- rno-miR-92a-3p
